# regulation of gene silencing by rna

Organism: Homo sapiens
Source: Harmonizome dataset GO Biological Process Annotations
Set type: biological process
Association: gene-biological process associations from curated gene annotations
Measurement: association by literature curation

Any process that regulates the rate, frequency, or extent of gene silencing by RNA. Gene silencing by RNA is the process in which RNA molecules inactivate expression of target genes. (Gene Ontology, GO_0060966)

Genes (13):
LIMD1, TNRC6C, TGFB1, DND1, AJUBA, XPO5, WTIP, LIN28A, TRIM71, TERT, POU5F1, ADAR, BCDIN3D

Link: http://amigo.geneontology.org/amigo/term/GO:0060966
